Organism: Macaca mulatta
Source: Gene Ontology annotations
Aspect: biological process
Evidence codes: IEA electronic annotation

Genes annotated directly (2):
- BTLA (B and T lymphocyte associated): involved in, IEA
- TNFRSF14 (TNF receptor superfamily member 14): involved in, IEA

GO term: regulation of T cell tolerance induction to tumor cell
Any process that modulates the frequency, rate, or extent of T cell tolerance induction to tumor cell.
Identifier: GO:0002846
Parent terms: is a regulation of T cell mediated immune response to tumor cell; is a regulation of tolerance induction to tumor cell; is a regulation of peripheral T cell tolerance induction
Regulates: regulates T cell tolerance induction to tumor cell
